Compound: PP121
Species: Homo sapiens
Database: DSigDB
Evidence: kinase inhibitor profiling, Roche panel

Targets (2):
- KDR (kinase insert domain receptor): Ki 5.01187 nM
- RET (ret proto-oncogene): Ki 1.25893 nM
